microRNA set: GTF2B
Species: Homo sapiens
Database: miEAA, TransmiR Transcription factors precursor

microRNAs (315):
hsa-let-7a-1, hsa-let-7d, hsa-let-7f-1, hsa-let-7g, hsa-let-7i, hsa-mir-10392, hsa-mir-10393, hsa-mir-10394, hsa-mir-10396a, hsa-mir-10397, hsa-mir-10399, hsa-mir-103a-1, hsa-mir-10522, hsa-mir-10523, hsa-mir-106b, hsa-mir-107, hsa-mir-1204, hsa-mir-1205, hsa-mir-1206, hsa-mir-1207, hsa-mir-12136, hsa-mir-1226, hsa-mir-1234, hsa-mir-1244-1, hsa-mir-1248,
hsa-mir-1255b-2, hsa-mir-1268b, hsa-mir-1271, hsa-mir-1273c, hsa-mir-1277, hsa-mir-1278, hsa-mir-1288, hsa-mir-1289-1, hsa-mir-1291, hsa-mir-1292, hsa-mir-1302-10, hsa-mir-1302-11, hsa-mir-1302-2, hsa-mir-1302-3, hsa-mir-1304, hsa-mir-1307, hsa-mir-142, hsa-mir-148b, hsa-mir-151a, hsa-mir-1538, hsa-mir-15a, hsa-mir-16-1, hsa-mir-17, hsa-mir-181a-2, hsa-mir-181b-2,
hsa-mir-1825, hsa-mir-186, hsa-mir-18a, hsa-mir-1908, hsa-mir-191, hsa-mir-199a-2, hsa-mir-19a, hsa-mir-19b-1, hsa-mir-20a, hsa-mir-21, hsa-mir-2116, hsa-mir-214, hsa-mir-218-1, hsa-mir-224, hsa-mir-2277, hsa-mir-2355, hsa-mir-23a, hsa-mir-24-2, hsa-mir-25, hsa-mir-27a, hsa-mir-28, hsa-mir-2909, hsa-mir-3064, hsa-mir-30b, hsa-mir-30c-1,
hsa-mir-30d, hsa-mir-30e, hsa-mir-31, hsa-mir-3115, hsa-mir-3121, hsa-mir-3122, hsa-mir-3128, hsa-mir-3133, hsa-mir-3138, hsa-mir-3143, hsa-mir-3153, hsa-mir-3175, hsa-mir-3177, hsa-mir-3184, hsa-mir-3188, hsa-mir-3190, hsa-mir-3191, hsa-mir-3193, hsa-mir-3194, hsa-mir-3198-2, hsa-mir-320a, hsa-mir-33b, hsa-mir-3605, hsa-mir-3614, hsa-mir-3615,
hsa-mir-3620, hsa-mir-3648-2, hsa-mir-3650, hsa-mir-3651, hsa-mir-3652, hsa-mir-3655, hsa-mir-3662, hsa-mir-3675, hsa-mir-3677, hsa-mir-3680-2, hsa-mir-3688-2, hsa-mir-3912, hsa-mir-3913-1, hsa-mir-3913-2, hsa-mir-3917, hsa-mir-3936, hsa-mir-3942, hsa-mir-3973, hsa-mir-423, hsa-mir-425, hsa-mir-4292, hsa-mir-4306, hsa-mir-4308, hsa-mir-4315-2, hsa-mir-4422,
hsa-mir-4427, hsa-mir-4444-1, hsa-mir-4449, hsa-mir-4458, hsa-mir-4467, hsa-mir-4470, hsa-mir-4473, hsa-mir-4474, hsa-mir-4482, hsa-mir-4485, hsa-mir-4498, hsa-mir-4503, hsa-mir-4514, hsa-mir-4515, hsa-mir-4519, hsa-mir-452, hsa-mir-4520-2, hsa-mir-4522, hsa-mir-4523, hsa-mir-4637, hsa-mir-4638, hsa-mir-4639, hsa-mir-4646, hsa-mir-4648, hsa-mir-4651,
hsa-mir-4657, hsa-mir-4666a, hsa-mir-4668, hsa-mir-4669, hsa-mir-4672, hsa-mir-4673, hsa-mir-4674, hsa-mir-4676, hsa-mir-4680, hsa-mir-4681, hsa-mir-4707, hsa-mir-4716, hsa-mir-4720, hsa-mir-4722, hsa-mir-4723, hsa-mir-4731, hsa-mir-4741, hsa-mir-4745, hsa-mir-4754, hsa-mir-4757, hsa-mir-4761, hsa-mir-4762, hsa-mir-4771-2, hsa-mir-4782, hsa-mir-4786,
hsa-mir-4795, hsa-mir-4804, hsa-mir-484, hsa-mir-499a, hsa-mir-5000, hsa-mir-5001, hsa-mir-5006, hsa-mir-5008, hsa-mir-5009, hsa-mir-5047, hsa-mir-5087, hsa-mir-5090, hsa-mir-5091, hsa-mir-5094, hsa-mir-5188, hsa-mir-544b, hsa-mir-548ac, hsa-mir-548al, hsa-mir-548am, hsa-mir-548aw, hsa-mir-548d-1, hsa-mir-548e, hsa-mir-548n, hsa-mir-553, hsa-mir-554,
hsa-mir-558, hsa-mir-5581, hsa-mir-5582, hsa-mir-561, hsa-mir-564, hsa-mir-568, hsa-mir-5692c-2, hsa-mir-5697, hsa-mir-574, hsa-mir-579, hsa-mir-580, hsa-mir-581, hsa-mir-582, hsa-mir-583, hsa-mir-586, hsa-mir-589, hsa-mir-590, hsa-mir-593, hsa-mir-601, hsa-mir-6070, hsa-mir-6075, hsa-mir-6077, hsa-mir-6079, hsa-mir-612, hsa-mir-6125,
hsa-mir-613, hsa-mir-614, hsa-mir-616, hsa-mir-621, hsa-mir-623, hsa-mir-628, hsa-mir-629, hsa-mir-630, hsa-mir-632, hsa-mir-634, hsa-mir-636, hsa-mir-6501, hsa-mir-6505, hsa-mir-6506, hsa-mir-6512, hsa-mir-6514, hsa-mir-6515, hsa-mir-658, hsa-mir-659, hsa-mir-661, hsa-mir-663a, hsa-mir-664a, hsa-mir-6728, hsa-mir-6732, hsa-mir-6734,
hsa-mir-6737, hsa-mir-6739, hsa-mir-6741, hsa-mir-6747, hsa-mir-6755, hsa-mir-6762, hsa-mir-6766, hsa-mir-6775, hsa-mir-6776, hsa-mir-6777, hsa-mir-6783, hsa-mir-6787, hsa-mir-6797, hsa-mir-6801, hsa-mir-6805, hsa-mir-6807, hsa-mir-6812, hsa-mir-6819, hsa-mir-6825, hsa-mir-6827, hsa-mir-6831, hsa-mir-6835, hsa-mir-6837, hsa-mir-6840, hsa-mir-6843,
hsa-mir-6844, hsa-mir-6847, hsa-mir-6848, hsa-mir-6849, hsa-mir-6850, hsa-mir-6855, hsa-mir-6857, hsa-mir-6859-1, hsa-mir-6859-3, hsa-mir-6868, hsa-mir-6877, hsa-mir-6883, hsa-mir-6886, hsa-mir-6888, hsa-mir-6890, hsa-mir-6892, hsa-mir-6893, hsa-mir-7-1, hsa-mir-7106, hsa-mir-7111, hsa-mir-7112, hsa-mir-7150, hsa-mir-744, hsa-mir-761, hsa-mir-762,
hsa-mir-765, hsa-mir-7705, hsa-mir-7845, hsa-mir-7851, hsa-mir-7976, hsa-mir-8073, hsa-mir-8075, hsa-mir-8078, hsa-mir-877, hsa-mir-92a-1, hsa-mir-92b, hsa-mir-93, hsa-mir-939, hsa-mir-940, hsa-mir-9898
